Phenotype: decreased retina ganglion cell number
Species: Mus musculus
Database: Mouse Genome Informatics, Mammalian Phenotype annotations of single-gene genotypes
Description: reduced number of ganglion neurons located in the innermost nuclear layer of the retina of that receive visual information from photoreceptors via various intermediate cells such as bipolar cells, amacrine cells, and horizontal cells; axons from these cells form the optic nerve and connect mainly to the lateral geniculate nucleus (LGN) and to the suprachiasmatic nucleus in the brain
Identifier: MP:0006309
Synonyms: decreased retinal ganglion cell number; reduced retina ganglion cell number; reduced retinal ganglion cell number
Parent terms: is a decreased sensory neuron number; is a abnormal retina ganglion cell morphology
Child terms with annotated genes: absent retina ganglion cell (1)

Genes whose perturbation gives this phenotype (27):
- Adrb2 (adrenergic receptor, beta 2): Adrb2<tm1Bkk>/Adrb2<tm1Bkk> PMID:23894672
- Atoh7 (atonal bHLH transcription factor 7): Atoh7<tm2Gan>/Atoh7<tm2Gan> PMID:11156601; Atoh7<tm3(cre)Gan>/Atoh7<tm3(cre)Gan> PMID:14623245; Atoh7<tm1Gan>/Atoh7<tm2(Neurod4)Whk> PMID:18787067; 4 more
- Barhl2 (BarH like homeobox 2): Barhl2<tm1Gan>/Barhl2<tm1Gan> PMID:19339595
- Bcar3 (breast cancer anti-estrogen resistance 3): Bcar3<tm1Lern>/Bcar3<tm1Lern> PMID:19365570
- E2f1 (E2F transcription factor 1): E2f1<tm1Meg>/E2f1<tm1Meg> PMID:17608565
- Fasl (Fas ligand): Fasl<tm2.1Bksa>/Fasl<tm2.1Bksa> PMID:21479271
- Gucy1a1 (guanylate cyclase 1, soluble, alpha 1): Gucy1a1<tm1.1Brou>/Gucy1a1<tm1.1Brou> PMID:23527308
- Igfbp3 (insulin-like growth factor binding protein 3): Igfbp3<tm1Jep>/Igfbp3<tm1Jep> PMID:31526985
- Mtnr1a (melatonin receptor 1A): Mtnr1a<tm1Rep>/Mtnr1a<tm1Rep> PMID:19706469
- Ncam1 (neural cell adhesion molecule 1): Ncam1<tm1Cgn>/Ncam1<tm1Cgn> PMID:27103522
- Nr1h2 (nuclear receptor subfamily 1, group H, member 2): Nr1h2<tm1.1Gstr>/Nr1h2<tm1.1Gstr> PMID:31371497
- Ntrk2 (neurotrophic tyrosine kinase, receptor, type 2): Ntrk2<tm1Lfr>/Ntrk2<tm1Lfr> PMID:11681842
- Opa1 (OPA1, mitochondrial dynamin like GTPase): Opa1<M1Bewi>/Opa1<+> PMID:17314202
- Opa3 (optic atrophy 3): Opa3<m1Votr>/Opa3<m1Votr> PMID:18222992
- Otx2 (orthodenticle homeobox 2): Otx2<tm12.1Asim>/Otx2<tm12.1Asim> PMID:24234651; Otx2<tm12.1Asim>/Otx2<+> PMID:24234651
- Pax2 (paired box 2): Pax2<1Neu>/Pax2<+> PMID:8943028
- Pdgfrb (platelet derived growth factor receptor, beta polypeptide): Pdgfrb<redeye>/Pdgfrb<redeye> PMID:23633653
- Pomgnt1 (protein O-linked mannose beta 1,2-N-acetylglucosaminyltransferase): Pomgnt1<Gt(OST179231)Lex>/Pomgnt1<Gt(OST179231)Lex> PMID:16458488
- Pou4f2 (POU domain, class 4, transcription factor 2): Pou4f2<tm3Whk>/Pou4f2<tm3Whk> PMID:11807038; Pou4f2<tm1Nat>/Pou4f2<tm1Nat> PMID:8632990; Pou4f2<tm1Nat>/Pou4f2<tm1Nat> PMID:18321480
- Pxdn (peroxidasin): Pxdn<mhdakta048>/Pxdn<mhdakta048> PMID:24895407
- Rpl24 (ribosomal protein L24): Rpl24<Bst>/Rpl24<+> PMID:9331275
- Serpinf1 (serine (or cysteine) peptidase inhibitor, clade F, member 1): Serpinf1<tm1Craw>/Serpinf1<tm1Craw> PMID:12740569
- Slc1a1 (solute carrier family 1 (neuronal/epithelial high affinity glutamate transporter, system Xag), member 1): Slc1a1<tm1Wst>/Slc1a1<tm1Wst> PMID:17607354
- Slc1a3 (solute carrier family 1 (glial high affinity glutamate transporter), member 3): Slc1a3<tm1Kta>/Slc1a3<tm1Kta> PMID:17607354
- Smoc1 (SPARC related modular calcium binding 1): Smoc1<Tn(sb-lacZ,GFP)IR3.PV384Jtak>/Smoc1<Tn(sb-lacZ,GFP)IR3.PV384Jtak> PMID:21194678
- Sod1 (superoxide dismutase 1, soluble): Sod1<tm1Leb>/Sod1<tm1Leb> PMID:21421868
- Trim2 (tripartite motif-containing 2): Trim2<Gt(IRESBetageo)11Pgr>/Trim2<Gt(IRESBetageo)11Pgr> PMID:18687884
